# ZNF630 (zinc finger protein 630)

Organism: Homo sapiens
Source: ChEA3 tissue library, lung
Content: genes co-expressed with the factor in samples of this tissue

Co-expressed genes (300):
ZNF764 PDHX CMB9-22P13.1 RNASEK-C17orf49 EXPH5 MGC2752 RP11-290O12.1 RP11-358N4.5 C2orf69P4 RP11-111A24.1 GS1-466O4.5 MSRB2 RP11-448N11.3 IGLVI-42 RP1-60G11.1 RP11-863N1.4 USP9YP17 RAB9AP1 RAB9AP3 RP11-162D9.1 CTC-258N23.3 MTND1P1 RP11-485B17.12 HNRNPDLP3 IGLV3-31
ELOCP5 ELOCP14 ELOCP7 RP11-541G7.4 AP000457.2 CTD-2526L21.2 RP11-373F14.1 RP11-586K12.5 TRIAP1P1 RP11-373F14.2 USP9YP22 TRBV5-2 RP11-359P18.6 RP11-401E14.3 PNPLA4P1 RP4-655C5.7 RP11-32B5.4 RP11-483E23.10 GNG5P5 RP11-160K17.1 TSEN15P3 TSPY16P MTCO1P56 AC010086.5 RP11-25L5.2
RP11-564H18.1 IGLVVII-41-1 RP11-441G8.1 RP11-1437A8.7 RP11-23E10.7 USP9YP24 TSPY21P RP11-586K12.7 RP11-1236K1.11 CH17-184J24.5 IGHD2OR15-2A IGHD2OR15-2B AC005042.1 AC006499.9 AC008622.1 AC008641.1 AC011380.1 AC012363.1 AC015818.6 AC016734.1 AC018902.1 AC022210.1 AC026449.1 AC055866.1 AC063956.1
AC063956.2 AC069499.1 AC073130.2 AC104581.1 AC105009.1 AL049872.1 AL135842.1 AL138751.1 AL158839.1 AL356135.1 AP001888.1 CH17-184J24.2 CH17-184J24.3 CH17-184J24.4 CH17-220P3.1 CH17-220P3.2 CH17-220P3.3 CR759815.1 CR847794.1 GU182354.3 GU182354.5 GU182358.3 IGHD1-1 IGHD1-14 IGHD1-20
IGHD1-26 IGHD1-7 IGHD1OR15-1A IGHD1OR15-1B IGHD2-21 IGHD4-11 IGHD4-17 IGHD4-23 IGHD4-4 IGHD4OR15-4A IGHD4OR15-4B IGHD5-12 IGHD5-18 IGHD5-24 IGHD5-5 IGHD5OR15-5A IGHD5OR15-5B IGHD6-13 IGHD6-19 IGHD6-25 IGHD6-6 IGHD7-27 IGHVIII-22-2 NMTRS-TGA3-1 RP1-66C13.2
RP11-1437A8.2 RP11-145M9.2 RP11-147B8.3 RP11-157B13.10 RP11-23E10.5 RP11-324E6.8 RP11-453N3.7 RP11-467N20.8 RP11-468N14.8 RP6-166C19.17 RP6-166C19.18 RP6-166C19.20 RP6-166C19.23 TRBD1 TRDD1 TRDD2 TRDD3 TRIM60P10Y WI2-1043J20.1 RP11-483E23.12 RP11-536P16.11 RP5-1014O16.9 BPY2DP IGHVIII-67-3 RP11-567B20.1
RP11-296L20.1 WI2-2221J1.1 CTD-3216D2.4 RP11-5C23.4 RP11-118M12.1 RP1-66C13.1 RP11-395E19.5 RP11-450H5.3 RP11-790L1.3 DLGAP5P1 KRTAP9-10P RP13-526J3.1 MTND3P3 RP11-552E4.4 CTD-2579N5.4 RP1-37N7.7 MTND4LP25 RP11-733D4.2 RP11-108F14.1 AL162426.1 MTCYBP6 RP11-435I10.6 RP5-1114G22.1 IGHVII-1-1 KRTAP19-10P
OR7G15P IGHD3OR15-3A IGHD3OR15-3B RP11-809F4.4 UBE2V1P10 AC097463.2 IGLVVI-22-1 IGHVIII-5-1 RP11-110F24.1 SNX3P1Y RP5-1021I20.7 NDUFB4P7 RP11-1299A16.1 RP11-344N17.13 RP11-139F9.1 RP11-281H11.2 FXYD6P3 RP11-24P24.1 ELOCP13 RP11-109F19.1 HMGB1P22 AC009491.1 KRTAP19-2 AC126407.1 FAM90A22
RP11-31A23.1 RP11-397K18.1 AC127391.3 AC027124.3 RP11-74M13.3 CYP2C59P RPS27P18 RP4-562D20.2 CHEK2P4 ELOCP4 RP11-338I24.1 SNRPGP7 RP11-543F8.3 RP13-34L8.7 CYP3A137P RP13-483F6.2 RP11-492L8.1 MRPL57P1 RP11-17E15.1 RP1-85D24.4 TSPY18P TSPY19P RP11-421B23.2 OR4X7P RP11-213N20.1
ELOCP23 MRPS18BP1 CT476828.1 CT476828.10 CT476828.12 CT476828.13 CT476828.14 CT476828.16 CT476828.17 CT476828.18 CT476828.19 CT476828.2 CT476828.23 CT476828.24 CT476828.25 CT476828.3 CT476828.4 CT476828.6 CT476828.9 RPS29P26 IGLVIV-53 RP11-19P22.3 DEFA11P MTND3P8 RP11-363E6.1
IGLJ4 USP9YP33 RP11-762J3.1 CTD-2230M5.1 AC137527.2 TAAR7P RPL35AP12 KRTAP20-4 DEFB108A RP11-23B5.2 RP11-654C22.1 IGLVIV-66-1 RP11-686N4.1 RP1-169P22.2 IGHVII-67-1 RP11-474O21.2 MTND5P41 RP1-202I21.3 AC087499.8 MTND2P3 SS18L2P2 RP11-716D19.1 USP9YP18 AL133475.1 CYP3A54P
RP11-700E23.3 HLA-DQB3 AP000244.11 RP11-617O8.1 AC010154.2 RP11-275O4.4 AC008834.2 RP5-824H1.1 RP11-157B13.1 RP11-157B13.14 RP11-331O9.2 RP4-810F7.1 COX6B1P7 AC006366.3 RP11-1O2.2 RP11-164O23.5 USP9YP12 RP11-267M23.5 AC087651.2 RP11-657G5.2 AC018892.8 RP11-380I20.2 RP11-483E23.7 RPL18AP17 GS1-115M3.4
